Disease: Babinski Reflex
Species: Homo sapiens
Database: DisGeNET, all sources
UMLS: C0034935
Class: Finding

Score 0.1 to 0.3 (218):
ABCB7, ACOX1, ADAR, AGTR2, ABCD1, ARSA, KIF1A, CACNA1A, CAPN1, CAV1, CLCN4, TPP1, COL4A1, DARS1, DDC, DDX3X, TIMM8A, DLG3, DMD, DNMT1, EEF2, EIF2S3, ACSL4, FXN, FTL,
FUS, GAD1, B4GALNT1, GCH1, GDI1, GJB1, GRIA3, HADHA, HADHB, HCFC1, HSPD1, IREB2, KCNA1, KCNA4, KIF5A, LMNB1, MAG, MAN2B1, MECP2, ATXN3, MT-ATP6, MT-TE, NDUFS1, NDUFS4, NEFH,
NEFL, OPA1, PAK3, PDYN, PLP1, DNAJC3, PRNP, PRPS1, HTRA1, PSAP, PSEN1, ALDH18A1, RFC1, RPS6KA3, RTN2, ATXN1, ATXN7, SCN8A, SDHA, SDHB, SDHD, SLC1A4, SLC2A1, SLC16A2, SNCA,
SPAST, SPG7, VAMP1, SYP, TAF2, TH, TSPAN7, TYROBP, UCHL1, VCP, XPA, ZNF711, ZNF41, AAAS, GAN, USP9X, KDM5C, PLA2G6, PRSS12, CNTNAP1, DEGS1, CTSF, SQSTM1, CACNA1G, AIFM1,
CTDP1, AP4M1, SLC33A1, LARGE1, ADGRG1, PLAA, CYP7B1, ARHGEF6, KMT2B, FRMPD4, RUSC2, WASHC5, MFN2, MED12, ATP6AP2, SIGMAR1, TFG, NOP56, ERLIN1, FARS2, AP4B1, KIF1C, PNPLA6, AFG3L2, MID2,
POLR3A, IL1RAPL1, AP4S1, ERLIN2, CHP1, CNKSR2, DKK1, CCT5, NT5C2, SETX, IQSEC2, SPART, NFASC, DDHD2, ATP13A2, AP4E1, TARDBP, ZFYVE26, SLC39A14, PIK3R5, NUP62, FTSJ1, DSTYK, FBXO7, ATXN10,
PARS2, CHMP2B, ABHD12, SACS, BSCL2, COQ2, TBK1, PYCR2, ATL1, GLRX5, UBAP1, REEP2, SPG21, PIGT, ZFR, DPM3, ADPRS, MTPAP, DARS2, VPS13D, CWF19L1, POLR3B, GJC2, MCOLN1, SNX14,
TRMT5, ALS2, GBA2, STEEP1, IRF2BPL, REEP1, UPF3B, FA2H, ALG13, PGAP1, OPA3, SPG11, NUBPL, SLC19A3, TSEN2, DDHD1, RNF170, C19orf12, HYCC1, SLC9A7, GPT2, SELENOI, MTRFR, CYP2U1, RAB39B,
ZFYVE27, NIPA1, CPT1C, TANGO2, HGSNAT, PTCHD1, PRICKLE1, ARX, IBA57, C9orf72, SAMD9L, BRAT1, KY, TGM6, ZNF81, USP27X, CHCHD10, SDHAF1
